# abnormally delayed closure of neural tube

Organism: Xenopus laevis
Source: Xenbase phenotype annotations

Abnormal(ly) delayed closure of neural tube (Temporary definition).

Genes whose perturbation gives this phenotype (6):
- ctdspl.L (CTD small phosphatase like L homeolog): morpholino injection PMID:26013826
- ctdspl.S (CTD small phosphatase like S homeolog): morpholino injection PMID:26013826
- pkdcc.2.L (protein kinase domain containing, cytoplasmic L homeolog): morpholino injection PMID:26270962
- pkdcc.2.S (protein kinase domain containing, cytoplasmic S homeolog): morpholino injection PMID:26270962
- pkdcc.L (protein kinase domain containing, cytoplasmic, gene 1 L homeolog): morpholino injection PMID:26270962
- pkdcc.S (protein kinase domain containing, cytoplasmic, gene 1 S homeolog): morpholino injection PMID:26270962

Identifier: XPO:0115630
